Organism: Homo sapiens
Source: ChEA3 tissue library, fibroblast
Content: genes co-expressed with the factor in samples of this tissue

Co-expressed genes (300):
DDX17, RBM39, SRSF5, CDKN1B, NUFIP2, DIDO1, BTAF1, KHDC4, CHD6, RBM12B, FEM1B, ACIN1, BRD2, AHSA2P, TRA2B, ZKSCAN8, SNRNP70, DDX39B, DENND11, LSM14B, BRD1, ZNF24, SF3B1, PANK3, YOD1,
TNKS, SUGP2, HNRNPU, OGT, EEF2, MAPK8IP3, NUMA1, RBM15, PLCG1, CIRBP, GOLGA2P7, ATM, FAM193B, RBM5, MCL1, NEURL4, NSUN5P1, PRP4K, TCF20, UBR5, CHD2, ATF4, DDX6, SMG1, RLIM,
RALGAPB, DDB1, UBXN7, TRIO, XPO1, CLASRP, MIB1, AKAP8L, CHD4, NSD1, NR2C2, MATR3, GOLGA8A, EIF4B, FNBP4, MTOR, DYRK1A, GIGYF1, DCAF8, GTF2I, ICE1, MTX3, GTF3C1, CH17-472G23.4, CHD8,
SFPQ, C15orf62, YTHDC1, ZDBF2, CCDC14, PCGF3, HERC2, PAXBP1, FAM53C, RSRP1, SPTAN1, KDM5C, STAG3, MED13, SUN1, UBR4, HECTD1, CRKL, MAN2C1, LENG8, CCDC85C, PKD1P1, SFSWAP, PPP1R15B, SP3,
FBXW11, TOP2B, ZNF687, ZNF776, GIGYF2, STRN4, CCNL2, U2SURP, BLTP1, SMAD4, GTPBP1, BRSK1, LLGL1, ZC3H11A, PTPRS, CSPG4P10, CLASP2, MEX3C, ARHGAP5, RAD23B, WDFY3, AFDN, KDM5B, OGA, ZNF664,
SMG1P3, MTA1, CELF1, LONP1, TAOK1, MED13L, HERC1, RBM33, STK11, MIER3, RANBP2, BIRC6, VARS2, MYSM1, UBA2, EWSR1, DTX3, HECTD4, KIFC2, SBF1, FBXL19, SMCHD1, PDS5A, PUM1, TAOK2,
ARFGAP1, SBF2, ARVCF, SMCR8, HNRNPA1P49, DDX11, SMARCC2, ABCC5, RSRC2, ILF3, ZNF646, OBSL1, POLD1, HERC2P2, RBM12, NONO, PURB, PLCG2, CAND1, MBTD1, PIKFYVE, PCNX1, SETD2, TUBGCP6, LRBA,
ZNF609, HNRNPA0, RP11-488L18.4, WDR26, TRRAP, DMXL1, MTMR3, ZNF512B, HNRNPK, MLLT6, CLK2, SMG1P1, ZNF496, HNRNPL, PCP2, PBX2, SGSM2, DCAF16, WRNIP1, ZZEF1, LUC7L3, RP11-635N19.2, BRWD1, CMTM4, RC3H2,
TMEM65, ARFGEF1, EHMT2, ZBTB37, EPB41, ARFGEF2, BMPR1A, ADAM22, ZMYM2, KBTBD11, RAP1GAP2, USP9X, RMND5A, PARP6, LMTK3, SENP3, ZNF783, LEMD2, CEP120, CTB-50L17.10, TOP3A, MSL1, STAG3L5P, SRSF11, PPFIA4,
CPSF7, KDM4B, PKD1P6, ANKLE2, CLK1, SCAF8, MPDZ, SH2B1, RPL4, SEMA4C, ATXN1L, USP19, DMTF1, DICER1, SYMPK, VPS13A, PRKDC, TSPYL2, BOD1L1, LDB1, DIPK1B, ARL5B, CROCC, DYNC1H1, TNRC6A,
BLOC1S6, PRRC2B, URB1, MICAL3, DHX15, CMTR1, STRN, CEP131, HUWE1, CYP2D8P, NCKAP1, KHNYN, SETDB1, ZNF711, INPP4A, ZDHHC17, AFF4, MON2, TLK2, ASXL1, DHX40, ENTPD4, MTA2, ZNF263, HP1BP3,
PILRB, RNF40, PPP4R2, PPP4R3A, PKD1, TET3, EIF4A2, LRP6, MGA, HIPK1, TMEM45A, CEP192, CHTF18, ING5, MAP3K12, MIA3, MCM2, ZNF217, CELSR3, CUL9, SRSF1, GOLGA8N, KPNA5, SMG5, TPR

Transcription factor: CREBZF (CREB/ATF bZIP transcription factor)
